Organism: Homo sapiens
Source: miEAA, miRWalk GO mature

microRNAs (42):
hsa-let-7b-5p, hsa-miR-1-3p, hsa-miR-10a-5p, hsa-miR-10b-5p, hsa-miR-122-5p, hsa-miR-1226-3p, hsa-miR-124-3p, hsa-miR-155-5p, hsa-miR-15a-5p, hsa-miR-16-5p, hsa-miR-17-5p, hsa-miR-182-5p, hsa-miR-183-5p, hsa-miR-185-5p, hsa-miR-186-5p, hsa-miR-192-5p, hsa-miR-193b-3p, hsa-miR-204-5p, hsa-miR-222-3p, hsa-miR-23b-3p, hsa-miR-25-3p, hsa-miR-26a-5p, hsa-miR-301a-3p, hsa-miR-30c-5p, hsa-miR-30e-5p,
hsa-miR-32-5p, hsa-miR-324-3p, hsa-miR-331-3p, hsa-miR-335-5p, hsa-miR-342-5p, hsa-miR-375-3p, hsa-miR-378a-3p, hsa-miR-3943, hsa-miR-421, hsa-miR-425-5p, hsa-miR-484, hsa-miR-501-5p, hsa-miR-562, hsa-miR-760, hsa-miR-9-5p, hsa-miR-93-5p, hsa-miR-98-5p

microRNA set: GO0006839 mitochondrial transport
